microRNA set: GO0071837 hmg box domain binding
Species: Mus musculus
Database: miEAA, miRWalk GO mature

microRNAs (16):
- mmu-miR-200a-3p
- mmu-miR-340-5p
- mmu-miR-34a-5p
- mmu-miR-7b-5p
- mmu-miR-223-3p
- mmu-miR-140-5p
- mmu-miR-27b-3p
- mmu-miR-26a-5p
- mmu-miR-141-3p
- mmu-miR-124-3p
- mmu-miR-16-5p
- mmu-miR-24-3p
- mmu-miR-19b-3p
- mmu-miR-301b-3p
- mmu-miR-93-5p
- mmu-miR-122-5p
